Organism: Canis lupus familiaris
Source: Gene Ontology annotations
Aspect: biological process
Further genes annotated only to more specific terms: 726
Evidence codes: IBA biological aspect of ancestor; IEA electronic annotation; ISS sequence or structural similarity

Genes annotated directly (4):
- DAXX (death domain associated protein): involved in, ISS; IEA
- CCL3 (chemokine (C-C motif) ligand 3): involved in, ISS
- TGFB1 (transforming growth factor beta 1): involved in, IEA; ISS
- PDGFB (platelet derived growth factor subunit B): involved in, ISS

Genes annotated directly: involved in, IEA (117):
- A0A8I3MU03
- A0A8I3NY26
- ACE (angiotensin I converting enzyme)
- APOE (apolipoprotein E)
- ATOH8 (atonal bHLH transcription factor 8)
- ATP2B4 (ATPase plasma membrane Ca2+ transporting 4)
- BMP4 (bone morphogenetic protein 4)
- CCR1 (chemokine (C-C motif) receptor 1)
- CD28 (CD28 molecule)
- CD34 (CD34 molecule)
- CD36 (CD36 molecule)
- CHD4 (chromodomain helicase DNA binding protein 4)
- CILP (cartilage intermediate layer protein)
- CITED2 (Cbp/p300 interacting transactivator with Glu/Asp rich carboxy-terminal domain 2)
- CLDN19 (claudin 19)
- CLDN3 (claudin 3)
- CLDN5 (claudin 5)
- CNOT7 (CCR4-NOT transcription complex subunit 7)
- CREB3L1 (cAMP responsive element binding protein 3 like 1)
- CRKL (CRK like proto-oncogene, adaptor protein)
- CTCF (CCCTC-binding factor)
- CTNNB1 (catenin beta 1)
- DDRGK1 (DDRGK domain containing 1)
- DGKQ (diacylglycerol kinase theta)
- DLL4 (delta like canonical Notch ligand 4)
- DNMT1 (DNA methyltransferase 1)
- EDN1 (endothelin 1)
- EMILIN1 (elastin microfibril interfacer 1)
- ENG (endoglin)
- ERP29 (endoplasmic reticulum protein 29)
- ESR1 (estrogen receptor 1)
- FBXW7 (F-box and WD repeat domain containing 7)
- FERMT1 (FERM domain containing kindlin 1)
- FGF19 (fibroblast growth factor 19)
- FMR1 (Fragile X messenger ribonucleoprotein 1)
- GATA2 (GATA binding protein 2)
- GATA4 (GATA binding protein 4)
- GATA5 (GATA binding protein 5)
- GPER1 (G protein-coupled estrogen receptor 1)
- HAND2 (heart and neural crest derivatives expressed 2)
- HAVCR2 (hepatitis A virus cellular receptor 2)
- HBS1L (HBS1 like translational GTPase)
- HDAC1 (histone deacetylase 1)
- HEY2 (hes related family bHLH transcription factor with YRPW motif 2)
- HIF1A (hypoxia inducible factor 1 subunit alpha)
- HINFP (histone H4 transcription factor)
- HMGB2 (high mobility group box 2)
- HNRNPK (heterogeneous nuclear ribonucleoprotein K)
- HRAS (HRas proto-oncogene, GTPase)
- ID2 (inhibitor of DNA binding 2)
- IFNG (interferon gamma)
- ITGB8 (integrin subunit beta 8)
- KDM4A (lysine demethylase 4A)
- LGMN (legumain)
- LOC100684414 (zinc finger protein 780A-like)
- LRP3 (LDL receptor related protein 3)
- MECP2 (methyl-CpG binding protein 2)
- MIF (macrophage migration inhibitory factor)
- MIR320 (microRNA mir-320)
- MIR370 (microRNA mir-370)
- MORC1 (MORC family CW-type zinc finger 1)
- MSR1 (macrophage scavenger receptor 1)
- MYADM (myeloid associated differentiation marker)
- MYCN (MYCN proto-oncogene, bHLH transcription factor)
- NKX3-1 (NK3 homeobox 1)
- NOCT (nocturnin)
- NOS2 (nitric oxide synthase 2)
- NOTCH1 (notch receptor 1)
- NOTCH2 (notch receptor 2)
- NR0B2 (nuclear receptor subfamily 0 group B member 2)
- OCLN (occludin)
- OPRD1 (opioid receptor delta 1)
- PARP15 (poly(ADP-ribose) polymerase family member 15)
- PARP9 (poly(ADP-ribose) polymerase family member 9)
- PAWR (pro-apoptotic WT1 regulator)
- PC (pyruvate carboxylase)
- PDCD10 (programmed cell death 10)
- PINK1 (PTEN induced kinase 1)
- PLA2G3 (phospholipase A2 group III)
- PML (PML nuclear body scaffold)
- POU3F2 (POU class 3 homeobox 2)
- POU4F1 (POU class 4 homeobox 1)
- PPARG (peroxisome proliferator activated receptor gamma)
- PRKAA1 (protein kinase AMP-activated catalytic subunit alpha 1)
- PRKAA2 (protein kinase AMP-activated catalytic subunit alpha 2)
- PRKN (parkin RBR E3 ubiquitin protein ligase)
- PSEN1 (presenilin 1)
- PTBP1 (polypyrimidine tract binding protein 1)
- PTPN22 (protein tyrosine phosphatase non-receptor type 22)
- PTRH2 (peptidyl-tRNA hydrolase 2)
- RCOR1 (REST corepressor 1)
- REL (REL proto-oncogene, NF-kB subunit)
- RIDA (reactive intermediate imine deaminase A homolog)
- SAMD7 (sterile alpha motif domain containing 7)
- SFMBT2 (Scm like with four mbt domains 2)
- SFRP1 (secreted frizzled related protein 1)
- SFRP2 (secreted frizzled related protein 2)
- SH3GL2 (SH3 domain containing GRB2 like 2, endophilin A1)
- SMAD2 (SMAD family member 2)
- SMCR8 (SMCR8-C9orf72 complex subunit)
- SOX11 (SRY-box transcription factor 11)
- SPI1 (Spi-1 proto-oncogene)
- STAT3 (signal transducer and activator of transcription 3)
- STC2 (stanniocalcin 2)
- TFAP4 (transcription factor AP-4)
- TGFB2 (transforming growth factor beta 2)
- TLE5 (TLE family member 5, transcriptional modulator)
- TNF (tumor necrosis factor)
- TP53INP1 (tumor protein p53 inducible nuclear protein 1)
- YAP1 (Yes1 associated transcriptional regulator)
- YY1 (YY1 transcription factor)
- ZFP36L1 (ZFP36 ring finger protein like 1)
- ZFP36L2 (ZFP36 ring finger protein like 2)
- ZNF148 (zinc finger protein 148)
- ZNF281 (zinc finger protein 281)
- ZNF311 (zinc finger protein 311)
- ZNF503 (zinc finger protein 503)

Genes annotated directly: involved in, IBA; IEA (4):
CCDC3 PARP14 SETDB1 SETDB2

Complexes and other annotated entities (1):
- familiaris (dog) Cfa-Mir-370_pre stem-loop: involved in, IEA

GO term: negative regulation of gene expression
Any process that decreases the frequency, rate or extent of gene expression. Gene expression is the process in which a gene's coding sequence is converted into a mature gene product (protein or RNA).
Identifier: GO:0010629
Parent terms: is a regulation of gene expression; is a negative regulation of macromolecule biosynthetic process
Regulates: negatively regulates gene expression
Child terms with annotated genes: negative regulation of cytokine production (132); negative regulation of production of molecular mediator of immune response (13); mRNA catabolic process (101); transposable element silencing (19); post-transcriptional gene silencing (279); negative regulation of translation (77); regulatory ncRNA-mediated gene silencing (334); negative regulation of RNA splicing (16); negative regulation of gene expression, epigenetic (116); mRNA destabilization (54); negative regulation of protein maturation (8); negative regulation of miRNA processing (3); negative regulation of tRNA processing (1)
